branchiootorenal syndrome 1
Rattus norvegicus, Alliance of Genome Resources disease annotations

A branchiootorenal syndrome that has material basis in heterozygous mutation in the EYA1 gene on chromosome 8q13.3.

Identifier: DOID:0111423
Synonyms: BOR1
Parent terms: is a branchiootorenal syndrome
Evidence codes: IEA electronic annotation

Associated genes (1):
- Eya1 (EYA transcriptional coactivator and phosphatase 1): implicated via orthology, IEA based on EYA1 (Hsa)
